Set: PPP2R1B
Species: Homo sapiens
Database: Harmonizome dataset Pathway Commons Protein-Protein Interactions
Description: protein phosphatase 2, regulatory subunit A, beta. This gene encodes a constant regulatory subunit of protein phosphatase 2. Protein phosphatase 2 is one of the four major Ser/Thr phosphatases, and it is implicated in the negative control of cell growth and division. It consists of a common heteromeric core enzyme, which is composed of a catalytic subunit and a constant regulatory subunit, that associates with a variety of regulatory subunits. The constant regulatory subunit A serves as a scaffolding molecule to coordinate the assembly of the catalytic subunit and a variable regulatory B subunit. This gene encodes a beta isoform of the constant regulatory subunit A. Mutations in this gene have been associated with some lung and colon cancers. Alternatively spliced transcript variants have been described. [provided by RefSeq, Apr 2010] (NCBI Entrez Gene Database, 5519)
Link: http://www.ncbi.nlm.nih.gov/gene/5519
Set type: interacting protein
Association: protein-protein associations from low-throughput or high-throughput protein-protein interaction data
Measurement: association by data aggregation

Genes (1433):
ABCF1, ABCF3, ABHD12, ABI1, ABR, ACACA, ACACB, ACAP2, ACIN1, ACOT8, ACSF2, ACTB, ACTL6A, ACTR1A, ACTR2, ADNP, ADRM1, AFG2A, AFG2B, AFG3L2, AGK, AHNAK, AIFM1, AKAP9, AKT1,
AKT2, AKT3, ALB, ALDH18A1, ALDH9A1, ALG1, ALYREF, ANAPC1, ANAPC7, ANKFY1, ANKLE2, ANLN, ANXA2, ANXA5, ANXA6, ANXA7, ANXA9, AP1B1, AP1S1, AP2A1, AP2A2, AP2B1, AP2M1, AP3B1, AP3D1,
AP3M1, AP3S1, APBB1IP, APC, API5, APPL2, AQR, ARAF, ARAP1, ARAP3, ARCN1, ARF4, ARF5, ARF6, ARFGEF1, ARFGEF2, ARFRP1, ARG1, ARHGAP1, ARHGAP17, ARHGAP18, ARHGAP8, ARHGEF1, ARHGEF10L, ARHGEF2,
ARHGEF26, ARID1A, ARL15, ARL2, ARL5A, ARL6IP1, ARL8A, ARL8B, ARPC1A, ARPC5, ASPH, ATG13, ATG3, ATM, ATP1A1, ATP1B3, ATP2A2, ATP5F1A, ATP5F1C, ATP5F1D, ATP5MF, ATP5MG, ATP5MK, ATP5PB, ATP5PD,
ATP5PF, ATP5PO, ATP6V0C, ATP6V1A, ATP6V1B2, ATP6V1C2, ATP6V1D, ATP6V1E1, ATP6V1H, ATR, ATRX, ATXN10, ATXN2L, AUP1, AURKA, AURKB, AXIN1, AZGP1, BABAM1, BAG2, BAIAP2, BAX, BAZ1A, BCAP31, BCAS2,
BCL7C, BCLAF1, BHLHE40, BICD2, BIN1, BLM, BLMH, BLOC1S1, BLOC1S2, BLOC1S4, BNIP1, BRD8, BRIX1, BSG, BTAF1, BUB1, BUB1B, BUB3, BZW1, BZW2, C1QBP, C3, CAB39, CACYBP, CAD,
CALM1, CALR, CAND1, CANX, CAPG, CAPZA1, CAPZB, CASK, CASP14, CAT, CAV1, CCDC124, CCDC47, CCDC85C, CCNB1, CCNB2, CCNT1, CCT2, CCT3, CCT4, CCT5, CCT6A, CCT6B, CCT7, CCT8,
CDC16, CDC23, CDC27, CDC37, CDC42, CDC42BPB, CDC42BPG, CDC42SE2, CDC5L, CDC73, CDCA4, CDIPT, CDK1, CDK11A, CDK12, CDK3, CDK4, CDK5, CDK9, CDKN2AIP, CEP43, CEPT1, CFTR, CHCHD3, CHCHD6,
CHD1L, CHD3, CHD4, CHD7, CHD8, CHEK1, CHERP, CHMP6, CHP1, CIB1, CISD2, CKAP4, CKAP5, CLASP2, CLCN7, CLN5, CLNS1A, CLP1, CLPB, CLPP, CLPX, CLTA, CNKSR2, CNOT1, COG3,
COG4, COG5, COL4A5, COPA, COPB1, COPB2, COPE, COPG1, COPG2, COPS3, COPS5, COPS6, COPZ1, COX17, COX4I1, COX5A, COX6C, COXFA4, CPLX1, CPNE3, CPNE7, CPSF1, CPSF2, CPSF3, CPSF4,
CPSF7, CPT2, CSE1L, CSK, CSNK1D, CSNK2A2, CSNK2B, CSTA, CSTF3, CTNNA1, CTNNB1, CTSA, CTTN, CTTNBP2, CTTNBP2NL, CUL1, CUX1, CYB5B, CYB5R3, DAD1, DAPK1, DAZAP1, DBN1, DCD, DCTN1,
DCTN2, DDX1, DDX17, DDX19A, DDX19B, DDX21, DDX23, DDX39A, DDX39B, DDX3X, DDX41, DDX42, DDX46, DDX5, DDX6, DEPDC7, DGKQ, DHCR7, DHRS7, DHRS7B, DHX15, DHX30, DHX8, DHX9, DIAPH1,
DIAPH3, DIDO1, DMAP1, DNAAF5, DNAJA1, DNAJA2, DNAJA4, DNAJC11, DNAJC13, DNAJC7, DNM1L, DNM2, DOCK1, DOCK2, DOCK5, DOP1B, DPF2, DPM1, DRG1, DSG1, DSP, DTNBP1, DUSP3, DYNC1H1, DYNC1I2,
DYNC1LI1, DYNC1LI2, DYNLL1, DYNLL2, DYNLRB1, EBNA1BP2, ECH1, ECPAS, ECSIT, EEF1A1, EEF1A2, EEF1B2, EEF1G, EEF2, EEFSEC, EFTUD2, EGFR, EHD1, EHD4, EIF2S1, EIF2S2, EIF2S3, EIF3E, EIF3G, EIF3H,
EIF3I, EIF3L, EIF4A1, EIF4A3, EIF4G2, EIF5B, ELAVL1, ELMO3, ELOB, ELOC, EMD, ENAH, EPB41L2, EPB41L5, EPHB2, EPHX1, EPPK1, EPRS1, EPS8L2, ERBB3, ERBIN, ERGIC1, ERGIC2, ERLIN2, ESPL1,
ESYT2, ETF1, ETV6, EXOC1, EXOC2, EXOC3, EXOC4, EXOC5, EXOC6, EXOC7, EXOC8, EXOSC10, EXOSC6, EXPH5, FAM162A, FAM186B, FANCD2, FANCI, FASN, FBXO3, FBXW4, FEN1, FERMT1, FGD3, FGD4,
FGFR1, FGFR1OP2, FHOD1, FIG4, FIP1L1, FKBP8, FLII, FLNA, FLNC, FNBP1L, FOXM1, FRAT1, FRAT2, FUBP1, FUS, FYTTD1, G3BP2, GADD45GIP1, GALC, GAPVD1, GATAD2A, GATAD2B, GBA1, GBF1, GCC2,
GCN1, GDI2, GEMIN4, GID8, GIGYF1, GLDC, GM2A, GNA11, GNA14, GNAQ, GNB3, GNL3, GOLGA2, GOLGA7, GOLIM4, GOLPH3, GOLPH3L, GOLT1B, GOPC, GOSR1, GOSR2, GPRC5A, GRPEL1, GRTP1, GSDME,
GSK3B, GSPT1, GTF2I, GTF3C1, GTF3C2, GTF3C3, GTF3C4, GTF3C5, GTPBP1, GTPBP4, GULP1, H1-4, HACD3, HADHA, HADHB, HAUS1, HAUS3, HAX1, HBS1L, HCFC1, HCFC2, HDAC1, HDAC2, HDLBP, HECTD1,
HELLS, HERC2, HGS, HIP1, HIP1R, HIRA, HLA-B, HLTF, HM13, HNRNPA0, HNRNPA1, HNRNPA2B1, HNRNPA3, HNRNPAB, HNRNPC, HNRNPD, HNRNPDL, HNRNPF, HNRNPH1, HNRNPK, HNRNPL, HNRNPM, HNRNPR, HNRNPU, HOOK1,
HOOK2, HSD17B12, HSP90AA1, HSP90AB1, HSP90B1, HSPA12A, HSPA1B, HSPA5, HSPA6, HSPA8, HSPA9, HSPB1, HSPBP1, HSPD1, HTATSF1, HTT, IARS1, IER5, IGBP1, IK, IKBKG, ILF2, ILF3, ILK, IMMT,
IMPDH2, INTS1, INTS12, INTS13, INTS3, INTS5, INTS6, IPO5, IPO9, IQGAP1, IRAK1, IRF9, IRS4, IST1, ITPK1, JAK1, JAK2, JUN, JUP, KDM1A, KEAP1, KHDRBS1, KIF11, KIF21A, KIF27,
KIF2C, KIF4A, KIF5B, KIFBP, KLC1, KLC2, KLC4, KMT2D, KNTC1, KPNA1, KPNA2, KPNB1, KRT1, KRT10, KRT14, KRT16, KRT2, KRT31, KRT32, KRT33B, KRT5, KRT6A, KRT6B, KRT77, KRT78,
KRT81, KRT85, KRT9, KRTCAP2, KTI12, LAMP1, LAMP2, LAMTOR3, LANCL1, LDLRAP1, LEMD3, LETM1, LIMS1, LIN7C, LMAN1, LMAN2, LMNA, LRBA, LRPPRC, LRRC40, LRRC47, LRWD1, LSG1, LSM12, LUC7L2,
LYN, LYPLAL1, M6PR, MAD1L1, MAD2L1, MAGED2, MAIP1, MAP1S, MAP2K2, MAP2K3, MAP2K4, MAP2K7, MAP3K3, MAP4K4, MAP7, MAPK1, MAPK13, MAPK14, MAPK3, MAPK7, MAPK8, MAPKAPK2, MARCHF1, MARS1, MATR3,
MAX, MBD3, MCCC1, MCCC2, MCM2, MCM3, MCM5, MCM6, MDN1, MED4, METTL13, MKI67, MLF2, MLH1, MLKL, MLLT11, MLXIPL, MMS19, MOB1B, MOB4, MON2, MORF4L1, MORF4L2, MOSPD2, MRE11,
MRPL12, MRPS27, MSH2, MSH6, MTA2, MTOR, MTREX, MVB12A, MVP, MYBBP1A, MYC, MYH9, MYL6, MYO15B, MYO6, MYO9A, MYOF, NAAA, NACC1, NAGLU, NAP1L1, NAPA, NAPG, NBN, NCAPD2,
NCAPG, NCAPH, NCOR1, NCOR2, NCSTN, NDC80, NDUFA13, NDUFA5, NDUFA8, NDUFAF3, NDUFAF4, NDUFS1, NDUFS3, NDUFS7, NEDD1, NEK6, NEK9, NELFB, NELFCD, NEU1, NF1, NF2, NFIC, NIBAN2, NIPBL,
NIPSNAP1, NKIRAS2, NME2, NOLC1, NOMO3, NONO, NOP2, NR2C2, NR2F2, NR2F6, NRAS, NSF, NSUN5, NUCLEOLIN, NUDC, NUF2, NUFIP2, NUP153, NUP155, NUP205, NUP37, OBSL1, OGT, OLA1, ORC2,
ORC3, OSBP, OSBPL11, OSBPL3, OSBPL8, OXSR1, PABPC1, PABPN1, PACSIN2, PAK1, PAK4, PARK7, PARP1, PARP4, PARVA, PARVB, PAXIP1, PBRM1, PC, PCBP1, PCBP2, PCCA, PCCB, PCF11, PCMT1,
PCNA, PCTP, PCYOX1, PDCD10, PDCD4, PDCD6IP, PDLIM7, PDPK1, PDS5A, PDS5B, PDZD8, PELP1, PFDN2, PFDN5, PFDN6, PFKFB1, PFKM, PFKP, PGAM5, PGRMC1, PGRMC2, PHB1, PHB2, PHGDH, PHLDA2,
PHLDA3, PICALM, PICK1, PIK3R1, PIK3R4, PITPNA, PITPNM1, PKN2, PKP3, PLA2G4A, PLEC, PLEK2, PLEKHA1, PLEKHF2, PLIN3, PLK1, PLRG1, PMF1, PNKD, PNN, POGZ, POLA1, POLD1, POLDIP2, POLE,
POLR1C, POLR2A, POLR2E, POLR2H, PPFIA1, PPFIA2, PPFIA3, PPM1B, PPME1, PPP1CA, PPP1R1B, PPP2CA, PPP2CB, PPP2R1A, PPP2R2A, PPP2R2B, PPP2R2C, PPP2R2D, PPP2R3A, PPP2R3B, PPP2R5A, PPP2R5B, PPP2R5C, PPP2R5D, PPP2R5E,
PPP4C, PPP5C, PPP6C, PPP6R3, PPT1, PRDX1, PRDX2, PRDX3, PRDX4, PRKAA1, PRKAA2, PRKAB1, PRKAB2, PRKAG1, PRKAG2, PRKAR2A, PRKDC, PROSER2, PRPF19, PRPF40A, PRPF6, PRPF8, PRR14L, PRSS1, PSAP,
PSD4, PSEN1, PSMA1, PSMA2, PSMA3, PSMA4, PSMA5, PSMA6, PSMA7, PSMA8, PSMB1, PSMB10, PSMB2, PSMB3, PSMB4, PSMB5, PSMB6, PSMB7, PSMB8, PSMB9, PSMC1, PSMC2, PSMC3, PSMC4, PSMC5,
PSMC6, PSMD1, PSMD10, PSMD11, PSMD12, PSMD13, PSMD14, PSMD2, PSMD3, PSMD4, PSMD5, PSMD6, PSMD7, PSMD8, PSMD9, PSME1, PSME2, PSME3, PSME4, PSMF1, PTBP1, PTK2, PTK2B, PTP4A1, PTPN1,
PTPN6, PTPN9, PTRH2, PUF60, PUM2, PURA, PWP1, R3HCC1, RAB10, RAB11A, RAB13, RAB14, RAB18, RAB1A, RAB1B, RAB20, RAB21, RAB25, RAB2A, RAB35, RAB3GAP2, RAB43, RAB5A, RAB5B, RAB5C,
RAB6A, RAB7A, RAB8A, RAB9A, RABEP1, RABGEF1, RABL2A, RAC1, RACGAP1, RAD18, RAD21, RAD23A, RAD50, RAE1, RAF1, RALA, RALB, RALY, RAN, RANBP1, RANBP2, RANBP9, RANGAP1, RAP1A, RAP1GDS1,
RAP2B, RB1, RBBP4, RBBP5, RBBP7, RBL1, RBL2, RBM10, RBM14, RBM15, RBM17, RBM25, RBM39, RBM4, RBM45, RBM7, RBMX, RBMXL1, RBX1, RCN2, RCOR1, RECQL4, RELA, REPS1, RFC2,
RFC3, RFC4, RFC5, RFT1, RHEB, RHOA, RHOF, RHOG, RHOT1, RHOT2, RIC8A, RIF1, RIN1, RING1, RINT1, RIOK1, RMND1, RNF2, RNH1, ROCK1, ROCK2, RORC, RPL11, RPL12, RPL13,
RPL14, RPL15, RPL17, RPL18, RPL19, RPL21, RPL22, RPL23, RPL23A, RPL24, RPL26, RPL27, RPL29, RPL3, RPL30, RPL31, RPL35, RPL36, RPL4, RPL5, RPL6, RPL7, RPL7A, RPL8, RPLP0,
RPLP1, RPLP2, RPN1, RPN2, RPS11, RPS14, RPS18, RPS19, RPS23, RPS25, RPS27, RPS27L, RPS28, RPS3, RPS3A, RPS4X, RPS6, RPS6KA1, RPS6KA3, RPS6KA4, RPS6KA5, RPS6KB2, RPS8, RPSA, RRAS,
RRAS2, RSL1D1, RSU1, RTCB, RUFY1, RUVBL1, RUVBL2, S100A7, S100A8, S100A9, SACM1L, SART1, SCAMP1, SCAMP2, SCAMP3, SCAMP4, SCARB2, SCFD2, SCO2, SCYL1, SCYL2, SDF4, SDHA, SEC22B, SEC23B,
SEC31A, SEC31B, SEC61A1, SEC61B, SEC61G, SEH1L, SEL1L, SELENBP1, SEPTIN10, SEPTIN11, SEPTIN2, SEPTIN7, SEPTIN8, SEPTIN9, SERBP1, SERTAD4, SET, SETX, SF3A1, SF3A3, SF3B1, SF3B2, SF3B3, SF3B4, SFPQ,
SFT2D2, SFXN1, SGK3, SGO1, SGO2, SH2D3A, SH3BP1, SH3GL2, SH3GLB1, SH3GLB2, SHD, SHOC2, SHROOM3, SIGMAR1, SIK2, SIKE1, SKA1, SKA2, SKA3, SKP1, SLC16A1, SLC1A5, SLC25A1, SLC25A10, SLC25A11,
SLC25A12, SLC25A13, SLC25A18, SLC25A3, SLC25A4, SLC25A5, SLC25A6, SLC30A9, SLC37A4, SLC3A2, SLMAP, SMAD2, SMAD4, SMARCA2, SMARCA5, SMARCAD1, SMARCB1, SMARCC1, SMARCC2, SMARCD1, SMARCE1, SMC1A, SMC2, SMC3, SMC4,
SMCHD1, SMN2, SNAP23, SNAP29, SNAPIN, SND1, SNF8, SNRNP200, SNRNP40, SNRNP70, SNRPB2, SNRPD3, SNRPF, SNTB2, SNUPN, SNW1, SNX1, SNX12, SNX13, SNX14, SNX15, SNX17, SNX2, SNX27, SNX3,
SNX4, SNX5, SNX6, SNX7, SNX8, SNX9, SPC25, SPTAN1, SPTBN1, SPTLC1, SQSTM1, SRP19, SRP54, SRP68, SRP72, SRPRB, SRRM1, SRRM2, SRSF1, SRSF11, SRSF2, SRSF3, SRSF5, SRSF6, SRSF7,
SSR1, SSR3, SSR4, ST13, STAG1, STAG2, STAM, STARD7, STAT1, STAT2, STAT3, STAT5A, STAT5B, STAT6, STEAP3, STIP1, STK24, STK25, STK38, STK39, STOML2, STRIP1, STRIP2, STRN, STRN3,
STRN4, STUB1, STX12, STX17, STX18, STX3, STX4, STX5, STX7, STXBP2, STXBP3, SUGP2, SUGT1, SUMO2, SUPV3L1, SV2A, SYK, SYMPK, SYNCRIP, SYNGR1, SYNJ2BP, TAF1, TAF12, TAF9, TAGLN2,
TAOK1, TAOK3, TAP1, TAP2, TARDBP, TARS2, TBC1D1, TBC1D10B, TBC1D15, TBC1D17, TBC1D4, TBC1D9B, TBCD, TBK1, TBL1XR1, TCP1, TECR, TELO2, TFRC, TGFBRAP1, TGM3, THOC1, THOC2, THRAP3, TIAL1,
TIMM10, TIMM23, TIMM50, TJP2, TLN1, TM9SF1, TM9SF2, TMED1, TMED10, TMED2, TMEM109, TMEM205, TMEM33, TMPO, TMX1, TNFAIP3, TNFAIP8, TNIP3, TNK1, TNPO2, TNPO3, TNS2, TOMM22, TOMM70, TOX4,
TRAF3IP3, TRAP1, TRAPPC3, TRAPPC4, TRAPPC5, TRIM28, TRIP12, TRIP13, TRUB1, TSC1, TSG101, TTC1, TTC19, TTI1, TTK, TUBA1B, TUBA3E, TUBA4A, TUBB, TUBB1, TUBB2A, TUBB3, TUBB4A, TUBB4B, TUBB6,
TUBG1, TUBGCP2, TUBGCP3, TUFM, TWF1, TXLNA, TXN, U2AF1, U2AF2, U2SURP, UBA5, UBA52, UBC, UBE2C, UBE2M, UBE2N, UBE2Q1, UBL4A, UCHL5, UFL1, ULK2, UNC45A, UNC93B1, UPF1, UPF2,
UQCRC1, UQCRC2, URGCP, USE1, USO1, USP39, USP48, USP53, USP7, USP9X, VAC14, VAMP3, VAPA, VAPB, VASP, VAT1, VBP1, VCP, VDAC1, VDAC2, VIM, VPS11, VPS16, VPS18, VPS25,
VPS26A, VPS28, VPS29, VPS33A, VPS33B, VPS35, VPS36, VPS37B, VPS39, VPS45, VPS51, VPS52, VRK1, VTA1, WAPL, WASH2P, WASHC4, WASHC5, WDFY1, WDFY3, WDR18, WDR26, WDR33, WDR5, WDR6,
WIZ, WLS, XPO1, XPO4, XPO5, XPO6, XPO7, XPOT, XRCC5, XRCC6, XRN2, YAE1, YBX1, YBX3, YIF1A, YKT6, YTHDC2, YWHAB, YWHAE, YWHAH, YWHAZ, YY1, ZBTB21, ZC3HAV1, ZCCHC8,
ZFPL1, ZMPSTE24, ZNF326, ZNF638, ZNG1F, ZRANB1, ZW10, ZWILCH
